negative regulation of Golgi to plasma membrane protein transport
Candida parapsilosis CDC317, Gene Ontology annotations

Any process that stops, prevents, or reduces the frequency, rate or extent of the transport of proteins from the Golgi to the plasma membrane.

Identifier: GO:0042997
Synonyms: down regulation of Golgi to plasma membrane protein transport; down-regulation of Golgi to plasma membrane protein transport; downregulation of Golgi to plasma membrane protein transport
Parent terms: is a regulation of Golgi to plasma membrane protein transport; is a negative regulation of protein transport; is a negative regulation of protein localization to plasma membrane
Regulates: negatively regulates Golgi to plasma membrane protein transport
Aspect: biological process
Evidence codes: IEA electronic annotation

Genes annotated directly (1):
- RSP5 (NEDD4 family E3 ubiquitin-protein ligase): acts upstream of or within, IEA
